lipid export from cell
Homo sapiens, Gene Ontology annotations

The directed movement of a lipid from a cell, into the extracellular region.

Identifier: GO:0140353
Parent terms: is a lipid transport; is a export from cell
Child terms with annotated genes: prostaglandin secretion (3); steroid hormone secretion (4)
Aspect: biological process
Evidence codes: IEA electronic annotation

Genes annotated directly (2):
- SAR1B (secretion associated Ras related GTPase 1B): involved in, IEA
- SURF4 (surfeit 4): involved in, IEA

Further genes annotated to more specific terms (7):
- ABCC4 (ATP binding cassette subfamily C member 4 (PEL blood group))
- GHRL (ghrelin and obestatin prepropeptide)
- INHBA (inhibin subunit beta A)
- KCNQ1 (potassium voltage-gated channel subfamily Q member 1)
- LEP (leptin)
- NOS2 (nitric oxide synthase 2)
- WNK4 (WNK lysine deficient protein kinase 4)
